GO term: plasma membrane to endosome transport
Species: Dictyostelium discoideum
Database: Gene Ontology annotations
Description: Transport of a vesicle from the plasma membrane to the endosome.
Identifier: GO:0048227
Parent terms: is a vesicle-mediated transport
Aspect: biological process
Evidence codes: IBA biological aspect of ancestor

Genes annotated directly (1):
- commd1 (COMM domain-containing protein 1): involved in, IBA
